PCGF5
Homo sapiens, Harmonizome dataset Pathway Commons Protein-Protein Interactions

polycomb group ring finger 5.  (NCBI Entrez Gene Database, 84333)

Link: http://www.ncbi.nlm.nih.gov/gene/84333
Set type: interacting protein
Association: protein-protein associations from low-throughput or high-throughput protein-protein interaction data
Measurement: association by data aggregation

Genes (117):
ALYREF, ARK2N, AUTS2, BCAS2, BCLAF1, BCR, BMI1, BRD2, CBX6, CBX7, CBX8, CCDC59, CCNL1, CCNL2, CDC5L, CDK11A, CDK11B, CHAMP1, COIL, CSNK2A1, CSNK2A2, CSNK2B, DCAF7, DEK, DGKZ,
DIMT1, EFCAB14, EIF3B, EIF3J, EP300, ESCO2, FBL, FBRS, FBRSL1, GPATCH2, GPC4, GTPBP4, H2AC4, H2BC1, H2BC3, H4C6, HADHA, HADHB, HAGHL, HIRIP3, HLF, HMGN5, IGF2BP1, IGF2BP2, IGF2BP3,
ILF2, ILF3, KIF20B, KMT2A, KRI1, KRR1, LIG3, LTV1, MOV10, NBN, NFIL3, NKAP, NKAPD1, NOLC1, NOP2, NPM1, NRP1, NUCLEOLIN, OGA, PCGF1, PCGF2, PCGF3, PCGF6, PDCD11, PHC2,
PIP4K2A, PIP4K2B, PIP4K2C, PLRG1, PNN, PPAN, PRMT1, PRMT6, PRPF19, PRRC2C, PUM3, RACK1, RING1, RNF111, RNF2, RRP1B, RYBP, SAP18, SAP30BP, SDAD1, SDC2, SETD2, SPAG9, SQSTM1, SRRM1,
STAU1, TCOF1, THRAP3, TRIM8, TSR1, UBC, UBR1, WDR5, YAF2, YBX1, YBX3, YTHDC2, ZC3H18, ZCCHC3, ZFR, ZNF687, ZNF717
